H3K4me1_erythroblast_mm9_3 (part 3 of 3)
Mus musculus (genes given as human orthologs), Harmonizome dataset ENCODE Histone Modification Site Profiles

Set type: histone modification site profile
Association: gene-histone modification site profile associations by modification of histone near gene in cell line
Measurement: histone DNA-binding by ChIP-seq

Genes, continued:
QTRT2, R3HCC1, R3HDM4, RAB10, RAB11A, RAB11FIP2, RAB11FIP3, RAB11FIP4, RAB11FIP5, RAB12, RAB13, RAB14, RAB15, RAB19, RAB1A, RAB20, RAB23, RAB27A, RAB28, RAB29, RAB2A, RAB2B, RAB31, RAB32, RAB33A,
RAB33B, RAB34, RAB36, RAB38, RAB39A, RAB3B, RAB3D, RAB3GAP1, RAB3IP, RAB40B, RAB42, RAB44, RAB4B, RAB5A, RAB5B, RAB5IF, RAB6A, RAB8A, RABAC1, RABEP1, RABEP2, RABGAP1, RABGGTA, RABL2A, RABL3,
RAD1, RAD17, RAD18, RAD21, RAD23B, RAD50, RAD51AP1, RAD51AP2, RAD51B, RAD51C, RAD54B, RAD54L, RAD54L2, RAD9B, RADIL, RADX, RAET1E, RAI14, RALA, RALB, RALGAPA1, RALGAPA2, RALGAPB, RALGDS, RALGPS1,
RALGPS2, RAMAC, RAMP1, RAMP2, RAMP3, RANBP1, RANBP17, RANBP2, RANBP3, RANBP6, RANBP9, RAP1B, RAP1GDS1, RAP2A, RAP2B, RAP2C, RAPGEF3, RAPGEF4, RAPGEFL1, RAPH1, RARG, RARS1, RARS2, RASA1, RASA2,
RASA4, RASAL1, RASAL2, RASAL3, RASD1, RASD2, RASGEF1B, RASGEF1C, RASGRF2, RASGRP1, RASGRP2, RASIP1, RASL11A, RASL11B, RASL12, RASSF10, RASSF2, RASSF4, RASSF5, RASSF6, RAVER2, RB1, RB1CC1, RBAK, RBBP5,
RBBP6, RBBP7, RBBP9, RBCK1, RBFOX2, RBIS, RBKS, RBL1, RBL2, RBM10, RBM11, RBM12B, RBM15, RBM17, RBM19, RBM22, RBM25, RBM26, RBM27, RBM28, RBM3, RBM33, RBM34, RBM39, RBM42,
RBM43, RBM45, RBM48, RBM4B, RBM5, RBM6, RBM7, RBM8A, RBMS2, RBMX, RBMX2, RBP2, RBPMS, RBPMS2, RBSN, RC3H2, RCBTB2, RCC1L, RCCD1, RCL1, RCN1, RCN2, RCN3, RCOR3, RCSD1,
RDH10, RDH12, RDH13, RDH14, RDH5, RDM1, REC114, REC8, RECK, RECQL, RECQL5, REEP1, REEP2, REEP6, REL, RELCH, RELL1, REM2, RENBP, REPIN1, REPS1, REPS2, RER1, RERE, RESF1,
RESP18, RET, RETREG1, RETSAT, REV3L, REXO2, REXO4, RFC3, RFC4, RFC5, RFK, RFLNB, RFTN1, RFWD3, RFX1, RFX2, RFX3, RFX5, RFX7, RFXANK, RFXAP, RGCC, RGMA, RGMB, RGS16,
RGS19, RGS2, RGS9, RHBDD2, RHBDL3, RHBG, RHD, RHEB, RHEBL1, RHNO1, RHOB, RHOBTB2, RHOD, RHOH, RHOQ, RHOT1, RHOU, RHOV, RHPN1, RHPN2, RIBC1, RIC1, RIC3, RIC8A, RIC8B,
RIDA, RIF1, RIGI, RILP, RILPL1, RILPL2, RIMBP3, RIMKLB, RIMOC1, RIMS2, RIN1, RINL, RINT1, RIOK1, RIOK2, RIOK3, RIOX1, RIOX2, RIPK1, RIPK2, RIPK3, RIPK4, RIPOR2, RIPPLY1, RIPPLY3,
RIT1, RITA1, RLIG1, RLIM, RMC1, RMDN1, RMDN2, RMI1, RMI2, RMND1, RMND5A, RMP64, RNASE11, RNASE2, RNASEH1, RNASEH2B, RNASET2, RND1, RNF103, RNF11, RNF111, RNF113A, RNF122, RNF128, RNF13,
RNF130, RNF135, RNF138, RNF141, RNF144A, RNF146, RNF149, RNF150, RNF152, RNF157, RNF167, RNF169, RNF170, RNF182, RNF183, RNF185, RNF2, RNF20, RNF207, RNF208, RNF220, RNF224, RNF24, RNF25, RNF32,
RNF34, RNF38, RNF40, RNF41, RNF43, RNF6, RNF7, RNFT1, RNFT2, RNLS, RNPEP, RNPEPL1, RNPS1, RNU11, RO60, ROCK1, ROCK2, ROMO1, ROPN1L, RORB, RP2, RPA2, RPA3, RPAIN, RPAP1,
RPAP2, RPAP3, RPE, RPF1, RPF2, RPGR, RPL10, RPL10A, RPL13, RPL15, RPL18, RPL19, RPL22L1, RPL27A, RPL30, RPL34, RPL35, RPL35A, RPL36A, RPL36AL, RPL37, RPL37A, RPL39, RPL5, RPL7,
RPL7A, RPL7L1, RPL8, RPL9, RPLP1, RPN1, RPN2, RPP14, RPP21, RPP25L, RPP30, RPP38, RPP40, RPRD1A, RPS11, RPS13, RPS15, RPS16, RPS17, RPS21, RPS23, RPS27A, RPS27L, RPS28, RPS29,
RPS4X, RPS4Y2, RPS5, RPS6, RPS6KA1, RPS6KA2, RPS6KA3, RPS6KA4, RPS6KA5, RPS6KC1, RPS6KL1, RPS9, RPUSD1, RPUSD3, RRAD, RRAGA, RRAGB, RRAGC, RRAS, RRAS2, RRM1, RRM2, RRM2B, RRN3, RRP15,
RRP1B, RRP7A, RRP9, RRS1, RSAD1, RSBN1, RSF1, RSL1D1, RSL24D1, RSPH1, RSPH3, RSPRY1, RSRC1, RTBDN, RTCA, RTCB, RTEL1, RTF1, RTF2, RTKN, RTKN2, RTL6, RTL8A, RTL8B, RTN2,
RTN3, RTN4R, RTN4RL1, RTN4RL2, RTP3, RTRAF, RTTN, RUBCN, RUBCNL, RUFY1, RUFY2, RUFY4, RUNDC1, RUNDC3B, RUNX1T1, RUNX2, RUSC2, RUVBL2, RWDD1, RWDD2A, RWDD2B, RWDD3, RWDD4, RXFP4, RXYLT1,
RYBP, RYK, RYR1, S100A10, S100A11, S100A14, S100A6, S100PBP, S1PR1, SAA3P, SAAL1, SACK1A, SACK1C, SACK1F, SACM1L, SAE1, SAMD4B, SAMD5, SAMHD1, SAMSN1, SAMTOR, SANBR, SAP130, SAP18, SAP30,
SAP30BP, SAPCD2, SAR1A, SARAF, SARDH, SARM1, SARNP, SARS1, SART1, SASH1, SASS6, SAT1, SAT2, SAXO2, SAXO4, SAXO6, SAYSD1, SBDS, SBF2, SBK1, SBK2, SBNO1, SC5D, SCAF11, SCAI,
SCAMP5, SCAND1, SCAP, SCAPER, SCARB2, SCARF1, SCARNA10, SCARNA9, SCCPDH, SCFD1, SCFD2, SCG5, SCGB3A1, SCLT1, SCLY, SCMH1, SCML2, SCN1B, SCN5A, SCNM1, SCO1, SCP2, SCRT1, SCT, SCUBE1,
SCUBE2, SCX, SCYL1, SCYL3, SDAD1, SDC3, SDCBP, SDCCAG8, SDF2, SDF2L1, SDHA, SDHAF1, SDHAF2, SDHAF3, SDHAF4, SDHB, SDHC, SDHD, SDK1, SDR39U1, SDR42E1, SDS, SEBOX, SEC11A, SEC11C,
SEC13, SEC14L4, SEC14L5, SEC22A, SEC23A, SEC23B, SEC24C, SEC24D, SEC31A, SEC31B, SEC61A1, SEC61A2, SEC61B, SEC62, SECISBP2, SECISBP2L, SECTM1, SEH1L, SELENBP1, SELENOH, SELENOK, SELENOM, SELENON, SELENOO, SELENOP,
SELENOS, SELENOT, SELENOW, SELPLG, SEM1, SEMA3B, SEMA3F, SEMA3G, SEMA4C, SEMA4D, SEMA4F, SEMA4G, SEMA5A, SEMA6A, SEMA6C, SEMA7A, SENP1, SENP2, SENP5, SENP8, SEPHS1, SEPSECS, SEPTIN10, SEPTIN11, SEPTIN2,
SEPTIN3, SEPTIN5, SEPTIN6, SEPTIN7, SERAC1, SERBP1, SERF1A, SERGEF, SERHL, SERINC2, SERINC5, SERPINA1, SERPINB6, SERPINB9, SERPINC1, SERPINF1, SERPING1, SERPINH1, SERPINI1, SERTAD1, SESN2, SESN3, SESTD1, SETD4, SETD5,
SETD7, SETDB1, SETDB2, SETMAR, SETX, SEZ6, SEZ6L2, SF1, SF3A1, SF3A2, SF3B2, SF3B4, SF3B5, SF3B6, SFMBT1, SFN, SFPQ, SFR1, SFRP4, SFRP5, SFSWAP, SFT2D2, SFT2D3, SFTPB, SFXN2,
SFXN3, SFXN4, SFXN5, SGCA, SGCB, SGCE, SGMS1, SGO1, SGSH, SGSM2, SGTB, SH2B1, SH2B2, SH2D3C, SH2D4A, SH2D4B, SH2D5, SH3BGRL2, SH3BP4, SH3BP5, SH3D19, SH3GL1, SH3GLB1, SH3KBP1, SH3PXD2B,
SH3RF1, SH3TC2, SHANK3, SHARPIN, SHC1, SHC4, SHCBP1L, SHD, SHFL, SHISA3, SHISA4, SHISA5, SHISA8, SHISAL2B, SHLD2, SHOX2, SHPK, SHQ1, SHROOM1, SIAE, SIAH1, SIAH2, SIDT1, SIDT2, SIGIRR,
SIGLEC1, SIGLEC5, SIGMAR1, SIK1, SIK3, SIKE1, SIL1, SIM1, SIMC1, SINHCAF, SIPA1, SIPA1L1, SIRAL1, SIRT1, SIRT3, SIRT4, SIRT6, SIT1, SIX1, SIX4, SKA1, SKA2, SKA3, SKAP2, SKIC3,
SKIC8, SKIDA1, SKIL, SKP1, SKP2, SLAIN1, SLAIN2, SLC10A1, SLC10A4, SLC10A7, SLC11A1, SLC11A2, SLC12A2, SLC12A3, SLC12A4, SLC12A6, SLC12A7, SLC12A8, SLC13A2, SLC13A5, SLC16A11, SLC17A1, SLC17A4, SLC17A5, SLC17A9,
SLC18A2, SLC18B1, SLC19A1, SLC1A1, SLC1A3, SLC1A4, SLC1A7, SLC20A2, SLC22A13, SLC22A15, SLC22A17, SLC22A3, SLC22A5, SLC22A6, SLC22A8, SLC23A2, SLC24A5, SLC25A10, SLC25A12, SLC25A14, SLC25A15, SLC25A16, SLC25A17, SLC25A19, SLC25A20,
SLC25A23, SLC25A24, SLC25A26, SLC25A27, SLC25A29, SLC25A3, SLC25A30, SLC25A32, SLC25A33, SLC25A34, SLC25A35, SLC25A4, SLC25A40, SLC25A42, SLC25A43, SLC25A45, SLC25A46, SLC25A47, SLC25A5, SLC25A51, SLC25A53, SLC26A1, SLC26A11, SLC26A2, SLC26A4,
SLC26A6, SLC27A1, SLC27A2, SLC27A3, SLC27A4, SLC27A5, SLC27A6, SLC28A1, SLC29A2, SLC29A3, SLC29A4, SLC2A12, SLC2A13, SLC2A3, SLC2A6, SLC2A7, SLC2A9, SLC30A2, SLC30A3, SLC30A5, SLC30A6, SLC30A7, SLC31A2, SLC32A1, SLC33A1,
SLC34A3, SLC35A1, SLC35A2, SLC35A3, SLC35A4, SLC35A5, SLC35B1, SLC35B3, SLC35B4, SLC35D1, SLC35D2, SLC35D3, SLC35D4, SLC35E2A, SLC35E3, SLC35E4, SLC35F2, SLC35F5, SLC35G2, SLC35H1, SLC36A1, SLC36A4, SLC37A3, SLC38A12, SLC38A2,
SLC38A3, SLC38A6, SLC38A7, SLC38A9, SLC39A1, SLC39A10, SLC39A11, SLC39A14, SLC39A2, SLC39A3, SLC39A4, SLC39A6, SLC40A1, SLC41A1, SLC41A2, SLC44A5, SLC45A1, SLC45A3, SLC46A1, SLC49A3, SLC4A11, SLC4A1AP, SLC4A2, SLC4A7, SLC4A8,
SLC51A, SLC52A3, SLC5A11, SLC5A3, SLC5A5, SLC60A1, SLC60A2, SLC66A1, SLC66A3, SLC67A2, SLC68A1, SLC6A12, SLC6A15, SLC6A20, SLC6A3, SLC6A4, SLC6A6, SLC6A8, SLC71A2, SLC75A1, SLC7A4, SLC7A6, SLC7A6OS, SLC7A7, SLC7A8,
SLC7A9, SLC8A2, SLC9A2, SLC9A6, SLC9A9, SLC9B2, SLC9D1, SLCO3A1, SLF1, SLF2, SLFN12, SLFN13, SLFN5, SLIRP, SLIT1, SLIT2, SLK, SLMAP, SLTM, SLU7, SLURP1, SLX4, SLX4IP, SMAD2, SMAD4,
SMAD5, SMAD6, SMAD7, SMAGP, SMARCA2, SMARCA5, SMARCAD1, SMARCAL1, SMARCB1, SMARCC1, SMARCC2, SMARCD1, SMARCD2, SMARCD3, SMARCE1, SMC1A, SMC2, SMC3, SMC5, SMC6, SMDT1, SMG1, SMG5, SMG6, SMG7,
SMIM10L2A, SMIM11, SMIM12, SMIM13, SMIM14, SMIM15, SMIM18, SMIM19, SMIM20, SMIM3, SMIM7, SMIM8, SMN1, SMO, SMOC2, SMPD2, SMPD3, SMPD4, SMPD5, SMPDL3A, SMPDL3B, SMS, SMTN, SMU1, SMUG1,
SMURF1, SMURF2, SMYD1, SMYD2, SMYD3, SMYD5, SNAI1, SNAI3, SNAP29, SNAP47, SNAPC1, SNAPC3, SNAPC4, SNAPIN, SNCB, SNED1, SNF8, SNHG11, SNHG12, SNHG5, SNHG7, SNHG8, SNN, SNORA16A, SNORA17A,
SNORA17B, SNORA24, SNORA26, SNORA28, SNORA31, SNORA33, SNORA3A, SNORA41, SNORA44, SNORA61, SNORA64, SNORA68, SNORA69, SNORA70, SNORA75, SNORA81, SNORD100, SNORD104, SNORD12, SNORD15B, SNORD19, SNORD22, SNORD33, SNORD34, SNORD35A,
SNORD49A, SNORD49B, SNORD52, SNORD57, SNORD61, SNORD65, SNORD68, SNORD69, SNORD7, SNORD71, SNORD72, SNORD73A, SNORD73B, SNORD87, SNORD88A, SNORD88C, SNORD91A, SNORD93, SNORD99, SNRK, SNRNP200, SNRNP27, SNRPA, SNRPA1, SNRPB,
SNRPB2, SNRPC, SNRPD2, SNRPE, SNRPF, SNRPG, SNTA1, SNTB2, SNTG2, SNUPN, SNURF, SNW1, SNX1, SNX10, SNX11, SNX12, SNX13, SNX14, SNX15, SNX16, SNX19, SNX2, SNX22, SNX24, SNX29,
SNX30, SNX32, SNX33, SNX4, SNX5, SNX6, SNX7, SNX9, SOAT1, SOCS1, SOCS2, SOCS5, SOCS6, SOD2, SORBS3, SORD, SORT1, SOS2, SOWAHA, SOWAHC, SOX12, SOX18, SOX30, SOX4, SOX6,
SOX8, SP4, SP9, SPA17, SPACA3, SPAG1, SPAG4, SPAG5, SPAG6, SPAG7, SPAG8, SPAG9, SPARC, SPAST, SPATA1, SPATA17, SPATA20, SPATA21, SPATA24, SPATA32, SPATA33, SPATA4, SPATA6, SPATA7, SPATS1,
SPC25, SPCS3, SPDL1, SPDYA, SPECC1, SPECC1L, SPG21, SPG7, SPHK2, SPI1, SPIC, SPICE1, SPIDR, SPIN1, SPIN4, SPINK2, SPINK4, SPINT1, SPINT2, SPIRE2, SPMIP4, SPOCK2, SPON2, SPR, SPRED1,
SPRING1, SPRTN, SPRY1, SPRY2, SPRY4, SPRYD3, SPRYD4, SPRYD7, SPSB1, SPSB2, SPTAN1, SPTBN4, SPTLC1, SPTLC2, SPTSSA, SQLE, SQOR, SRA1, SRBD1, SRC, SRCIN1, SRD5A1, SRD5A3, SREK1, SRFBP1,
SRGAP1, SRGAP2, SRGAP3, SRL, SRM, SRP14, SRP19, SRP54, SRP68, SRP72, SRP9, SRPK2, SRPRA, SRPRB, SRR, SRRD, SRRM2, SRSF1, SRSF10, SRSF11, SRSF12, SRSF7, SS18, SS18L1, SSB,
SSBP1, SSC4D, SSH2, SSH3, SSMEM1, SSR1, SSR2, SSR3, SSR4, SSRP1, SSTR4, SSTR5, ST13, ST14, ST3GAL1, ST3GAL3, ST6GALNAC4, ST6GALNAC5, ST6GALNAC6, ST8SIA4, STAC2, STAG1, STAG2, STAG3, STAM,
STAM2, STAMBP, STAMBPL1, STAP1, STAR, STARD13, STARD3, STARD3NL, STARD4, STARD5, STARD6, STARD7, STARD8, STAT1, STAT2, STAT5A, STAT6, STAU2, STBD1, STC2, STEAP1, STEEP1, STIL, STIM2, STING1,
STIP1, STK11IP, STK17B, STK26, STK32C, STK36, STK38, STK38L, STK39, STK4, STMN1, STN1, STOML3, STOX1, STPG2, STRIP1, STRIP2, STRN, STT3A, STX11, STX12, STX16, STX17, STX18, STX1A,
STX1B, STX2, STX4, STX5, STX6, STX7, STX8, STXBP1, STXBP2, STXBP4, STXBP5, STXBP5L, STYX, STYXL1, STYXL2, SUB1, SUCLA2, SUCLG2, SUDS3, SUFU, SUGCT, SUGP1, SUGT1, SULT1A1, SULT4A1,
SUMF1, SUMF2, SUMO1, SUMO2, SUMO3, SUN2, SUN3, SUPT3H, SUPT5H, SUPT6H, SUPT7L, SUPV3L1, SURF4, SUSD1, SUSD2, SUSD3, SUSD4, SUV39H1, SUV39H2, SV2A, SVIP, SWAP70, SWSAP1, SWT1, SYAP1,
SYCP3, SYDE2, SYF2, SYK, SYN1, SYN2, SYN3, SYNC, SYNCRIP, SYNE1, SYNE2, SYNE3, SYNE4, SYNGR4, SYNJ2, SYNJ2BP, SYNM, SYP, SYPL2, SYT11, SYT12, SYT14, SYT2, SYT3, SYT5,
SYT7, SYTL1, SYTL2, SZRD1, TAB1, TAB3, TAC4, TACC2, TACO1, TACR2, TADA1, TADA2A, TADA3, TAF1, TAF10, TAF13, TAF15, TAF1B, TAF1C, TAF2, TAF3, TAF4B, TAF5, TAF6L, TAF7,
TAF9, TAF9B, TAFAZZIN, TAGAP, TAMALIN, TAMM41, TANC1, TANC2, TANGO2, TANGO6, TAOK1, TAOK2, TAP1, TAPBP, TAPBPL, TARBP1, TARBP2, TARS1, TARS2, TARS3, TAS1R3, TAX1BP1, TBC1D1, TBC1D13, TBC1D16,
TBC1D19, TBC1D2, TBC1D20, TBC1D22A, TBC1D25, TBC1D30, TBC1D31, TBC1D32, TBC1D4, TBC1D5, TBC1D7, TBC1D8, TBC1D8B, TBC1D9, TBC1D9B, TBCB, TBCD, TBCK, TBKBP1, TBL1X, TBL2, TBL3, TBP, TBPL1, TBX10,
TBX2, TC2N, TCAF2, TCAIM, TCEA1, TCEA2, TCEA3, TCEAL8, TCEAL9, TCEANC, TCEANC2, TCERG1, TCF12, TCF15, TCF19, TCF23, TCF25, TCF4, TCF7, TCF7L1, TCF7L2, TCHP, TCN2, TCOF1, TCP11,
TCP11L1, TCTN1, TCTN2, TDG, TDP1, TDP2, TDRD3, TDRD5, TDRKH, TDRP, TEAD1, TEAD2, TEAD4, TEC, TECPR1, TECPR2, TEF, TEFM, TEKT1, TEKT5, TEKTL1, TELO2, TENT5A, TENT5B, TENT5D,
TEP1, TEPSIN, TERB1, TERC, TERF1, TERF2, TERF2IP, TERT, TES, TESC, TESK1, TESK2, TESMIN, TET2, TEX10, TEX14, TEX19, TEX2, TEX26, TEX261, TEX264, TEX30, TEX9, TFAM, TFAP2E,
TFB2M, TFCP2, TFCP2L1, TFDP2, TFG, TFIP11, TFPI, TFPT, TFR2, TGDS, TGFA, TGFB1, TGFB2, TGFB3, TGFBR1, TGFBR2, TGFBR3L, TGFBRAP1, TGM1, TGM2, TGOLN2, TGS1, THAP1, THAP12, THAP2,
THAP7, THBD, THBS1, THEM4, THEM6, THEMIS2, THG1L, THNSL1, THNSL2, THOC1, THOC2, THOC3, THOC5, THOC6, THOC7, THPO, THSD1, THTPA, THUMPD1, THUMPD2, THYN1, TIA1, TIAL1, TIAM2, TICAM2,
TICRR, TIGAR, TIGD2, TIGD4, TIMCC, TIMELESS, TIMM10B, TIMM13, TIMM17A, TIMM17B, TIMM21, TIMM22, TIMM23, TIMM29, TIMM44, TIMM50, TIMM8A, TIMM8B, TIMM9, TIMMDC1, TIPARP, TIPE1, TIPE2, TIPIN, TIPRL,
TIRAP, TJAP1, TJP1, TJP2, TLCD3A, TLCD5, TLE4, TLL2, TLN1, TLR3, TLR5, TLX2, TM2D1, TM2D2, TM2D3, TM4SF19, TM4SF5, TM6SF2, TM9SF4, TMA16, TMBIM4, TMBIM6, TMC7, TMCC1, TMCC3,
TMCO1, TMED1, TMED2, TMED3, TMED4, TMED5, TMED6, TMED7, TMED8, TMED9, TMEM101, TMEM106A, TMEM106B, TMEM106C, TMEM107, TMEM108, TMEM109, TMEM116, TMEM119, TMEM120A, TMEM121B, TMEM125, TMEM126A, TMEM126B, TMEM128,
TMEM132A, TMEM135, TMEM138, TMEM139, TMEM141, TMEM143, TMEM144, TMEM145, TMEM147, TMEM14A, TMEM150B, TMEM158, TMEM160, TMEM161B, TMEM163, TMEM167A, TMEM168, TMEM169, TMEM17, TMEM170A, TMEM170B, TMEM177, TMEM179B, TMEM18, TMEM181,
TMEM184B, TMEM184C, TMEM185A, TMEM185B, TMEM186, TMEM191C, TMEM192, TMEM198, TMEM200B, TMEM202, TMEM203, TMEM205, TMEM209, TMEM210, TMEM214, TMEM216, TMEM218, TMEM219, TMEM220, TMEM221, TMEM223, TMEM229B, TMEM230, TMEM231, TMEM237,
TMEM238, TMEM240, TMEM242, TMEM243, TMEM248, TMEM25, TMEM258, TMEM260, TMEM263, TMEM266, TMEM268, TMEM35B, TMEM37, TMEM38B, TMEM39B, TMEM41A, TMEM41B, TMEM42, TMEM43, TMEM44, TMEM45A, TMEM47, TMEM50A, TMEM50B, TMEM52,
TMEM53, TMEM54, TMEM59, TMEM63A, TMEM63B, TMEM63C, TMEM67, TMEM68, TMEM69, TMEM70, TMEM71, TMEM74, TMEM74B, TMEM82, TMEM86A, TMEM86B, TMEM87A, TMEM87B, TMEM88, TMEM8B, TMEM91, TMEM94, TMEM98, TMEM9B, TMF1,
TMOD1, TMOD3, TMOD4, TMPPE, TMPRSS12, TMSB10, TMSB4X, TMT1A, TMTC1, TMTC2, TMTC3, TMTC4, TMX1, TMX3, TMX4, TNF, TNFAIP1, TNFAIP3, TNFAIP8, TNFRSF10B, TNFRSF11A, TNFRSF13C, TNFRSF18, TNFRSF1A, TNFRSF1B,
TNFRSF4, TNFSF10, TNFSF12, TNFSF14, TNFSF9, TNIK, TNIP2, TNKS2, TNNI1, TNNI3, TNPO1, TNPO3, TNRC18, TNRC6A, TNS1, TNS3, TNXB, TOB1, TOE1, TOGARAM1, TOM1, TOMM20L, TOMM40, TOMM5, TOMM7,
TOMM70, TOP1, TOP1MT, TOP2A, TOP3B, TOP6BL, TOPBP1, TOPORS, TOR3A, TOR4A, TOX4, TP53BP1, TP53BP2, TP53INP1, TP53INP2, TP53RK, TPBGL, TPCN2, TPD52, TPD52L1, TPD52L2, TPGS2, TPM1, TPM2, TPM4,
TPMT, TPP2, TPPP, TPR, TPRA1, TPRKB, TPST1, TPX2, TRA2B, TRABD, TRAF1, TRAF2, TRAF3, TRAF3IP3, TRAF6, TRAF7, TRAIP, TRAM2, TRAP1, TRAPPC1, TRAPPC11, TRAPPC2, TRAPPC3, TRAPPC6A, TRAPPC8,
TREML1, TREML2, TRERF1, TRIB1, TRIM11, TRIM13, TRIM14, TRIM15, TRIM16, TRIM21, TRIM23, TRIM24, TRIM26, TRIM27, TRIM3, TRIM32, TRIM33, TRIM35, TRIM36, TRIM37, TRIM39, TRIM44, TRIM45, TRIM46, TRIM5,
TRIM56, TRIM58, TRIM6, TRIM6-TRIM34, TRIM62, TRIM67, TRIM68, TRIM72, TRIM9, TRIO, TRIOBP, TRIP10, TRIP11, TRIP12, TRIP13, TRIP4, TRIP6, TRIQK, TRIR, TRIT1, TRMT10A, TRMT10B, TRMT10C, TRMT11, TRMT13,
TRMT1L, TRMT2A, TRMT2B, TRMT44, TRMT5, TRMT6, TRMT61A, TRMT61B, TRMU, TRNP1, TRNT1, TROAP, TRPC1, TRPC3, TRPC4AP, TRPM4, TRPM5, TRPM6, TRRAP, TRUB1, TRUB2, TSACC, TSC1, TSC2, TSC22D1,
TSC22D2, TSC22D3, TSC22D4, TSEN15, TSEN2, TSEN34, TSFM, TSG101, TSHR, TSKS, TSKU, TSLIG2, TSLIG3B, TSLIG3C, TSLP, TSN, TSNAX, TSPAN1, TSPAN10, TSPAN12, TSPAN13, TSPAN17, TSPAN18, TSPAN2, TSPAN3,
TSPAN33, TSPAN5, TSPAN6, TSPAN8, TSPAN9, TSPO, TSPOAP1, TSPYL1, TSPYL2, TSPYL3, TSPYL4, TSR1, TSR2, TSSK2, TSSK3, TSSK4, TSSK6, TSTD2, TSTD3P, TTBK2, TTC1, TTC12, TTC13, TTC14, TTC16,
TTC17, TTC19, TTC21B, TTC27, TTC28, TTC3, TTC32, TTC33, TTC34, TTC39B, TTC39C, TTC4, TTC5, TTC8, TTC9B, TTF2, TTI1, TTI2, TTK, TTL, TTLL1, TTLL11, TTLL13, TTLL3, TTLL5,
TTLL7, TTPAL, TUBA1A, TUBA1B, TUBB2A, TUBB2B, TUBB6, TUBE1, TUBG2, TUBGCP2, TUBGCP4, TUBGCP5, TUBGCP6, TUFM, TUG1, TULP4, TUSC1, TUT4, TVP23B, TWF1, TWF2, TWNK, TWSG1, TXK, TXLNG,
TXN2, TXNDC11, TXNDC12, TXNDC15, TXNDC16, TXNDC17, TXNL1, TXNL4B, TXNRD3, TYK2, TYMP, TYRO3, TYSND1, TYW1, TYW3, TYW5, U2AF1, U2SURP, UACA, UAP1, UBA1, UBA2, UBA5, UBA6, UBA7,
UBAP2, UBASH3A, UBASH3B, UBC, UBE2A, UBE2B, UBE2D1, UBE2D2, UBE2D3, UBE2D4, UBE2E1, UBE2E2, UBE2F, UBE2G1, UBE2G2, UBE2J1, UBE2L3, UBE2M, UBE2N, UBE2Q1, UBE2Q2, UBE2S, UBE2T, UBE2W, UBE2Z,
UBE3B, UBE3D, UBE4A, UBFD1, UBIAD1, UBL3, UBL4A, UBL7, UBN2, UBOX5, UBP1, UBQLN1, UBQLN2, UBQLN4, UBR1, UBR3, UBR7, UBTD1, UBTD2, UBXN2A, UBXN6, UBXN7, UBXN8, UCHL1, UCHL3,
UCHL5, UCN, UEVLD, UFL1, UFM1, UFSP1, UFSP2, UGDH, UGGT1, UGGT2, UGP2, UGT1A5, UGT1A6, UHMK1, UHRF2, ULK2, ULK3, ULK4, UMPS, UNC119B, UNC13A, UNC13B, UNC13D, UNC45B, UNC5B,
UNC5CL, UNC93B1, UNG, UNK, UNKL, UPF3A, UPF3B, UPK3B, UPP1, UPRT, UQCC1, UQCC6, UQCR10, UQCR11, UQCRB, UQCRC2, UQCRFS1, UQCRH, UQCRQ, URB2, URGCP, URI1, URM1, USF3, USHBP1,
USO1, USP1, USP11, USP16, USP18, USP2, USP20, USP21, USP22, USP25, USP27X, USP28, USP29, USP3, USP30, USP34, USP35, USP36, USP38, USP4, USP40, USP42, USP43, USP44, USP5,
USP51, USP53, USP9X, USPL1, UTP11, UTP14A, UTP14C, UTP15, UTP18, UTP20, UTP23, UTP25, UTP3, UTP4, UTP6, UTRN, UTS2R, UVRAG, UXT, VAMP1, VAMP4, VANGL1, VANGL2, VAPA, VARS1,
VARS2, VASH1, VASH2, VASN, VAV1, VAV3, VAX2, VBP1, VCP, VCPIP1, VCPKMT, VDAC3, VDR, VEZF1, VEZT, VHL, VIL1, VILL, VIM, VIPAS39, VIPR1, VIPR2, VKORC1L1, VMA12, VMA21,
VMA22, VMO1, VPS13A, VPS18, VPS26B, VPS26C, VPS28, VPS29, VPS33A, VPS33B, VPS35L, VPS36, VPS37A, VPS37D, VPS41, VPS45, VPS4A, VPS4B, VPS50, VPS53, VPS54, VPS9D1, VRK2, VRK3, VSIG10,
VSTM5, VTA1, VTI1B, VTN, VWA1, VWA3A, VWA5A, VWA5B2, VWA8, WAC, WARS1, WARS2, WAS, WASF2, WASHC1, WASHC3, WASHC4, WASHC5, WASL, WBP11, WBP1L, WBP2NL, WDCP, WDFY1, WDFY2,
WDFY3, WDHD1, WDPCP, WDR11, WDR12, WDR13, WDR17, WDR18, WDR19, WDR20, WDR25, WDR3, WDR31, WDR35, WDR36, WDR41, WDR45, WDR47, WDR48, WDR5, WDR54, WDR5B, WDR62, WDR7, WDR70,
WDR73, WDR75, WDR77, WDR89, WDR90, WDR93, WDSUB1, WDTC1, WEE1, WFIKKN1, WFS1, WHR1, WHRN, WIF1, WIPF1, WIZ, WLS, WNK1, WNK2, WNK4, WNT1, WNT10B, WNT2, WNT2B, WNT8A,
WRNIP1, WSB1, WSCD1, WT1, WTAP, WTIP, WWC2, WWOX, WWP2, XAB2, XAF1, XBP1, XIAP, XIST, XK, XKR5, XKR6, XKR7, XPA, XPNPEP3, XPO5, XPO7, XPOT, XRCC2, XRCC3,
XRCC4, XRCC5, XRN1, XXYLT1, XYLB, XYLT1, XYLT2, YAE1, YAP1, YARS1, YARS2, YBEY, YBX1, YBX3, YEATS4, YES1, YIF1A, YIPF1, YIPF2, YIPF5, YIPF6, YJU2, YJU2B, YKT6, YME1L1,
YPEL1, YPEL2, YPEL5, YTHDC1, YTHDC2, YTHDF3, YWHAH, YWHAZ, ZAR1, ZBED3, ZBED4, ZBED5, ZBED6, ZBP1, ZBTB1, ZBTB10, ZBTB12, ZBTB14, ZBTB16, ZBTB17, ZBTB18, ZBTB25, ZBTB26, ZBTB33, ZBTB34,
ZBTB37, ZBTB4, ZBTB40, ZBTB41, ZBTB43, ZBTB44, ZBTB45, ZBTB49, ZBTB6, ZBTB7B, ZBTB7C, ZBTB8B, ZBTB9, ZC2HC1A, ZC3H10, ZC3H11A, ZC3H12B, ZC3H12C, ZC3H12D, ZC3H13, ZC3H14, ZC3H3, ZC3H6, ZC3H7B, ZC3H8,
ZC3HAV1L, ZC3HC1, ZCCHC10, ZCCHC14, ZCCHC24, ZCCHC4, ZCCHC7, ZCCHC9, ZDHHC1, ZDHHC13, ZDHHC15, ZDHHC16, ZDHHC18, ZDHHC19, ZDHHC2, ZDHHC20, ZDHHC21, ZDHHC23, ZDHHC3, ZDHHC4, ZDHHC7, ZDHHC9, ZEB2, ZFAND1, ZFAND3,
ZFAND4, ZFAND5, ZFP14, ZFP2, ZFP28, ZFP3, ZFP30, ZFP41, ZFP64, ZFP69, ZFP82, ZFP91, ZFR2, ZFTRAF1, ZFYVE16, ZFYVE19, ZFYVE21, ZFYVE26, ZFYVE28, ZGLP1, ZGPAT, ZHX1, ZHX2, ZHX3, ZIC5,
ZIK1, ZKSCAN1, ZKSCAN3, ZKSCAN4, ZKSCAN7, ZKSCAN8, ZMAT1, ZMAT2, ZMAT3, ZMAT5, ZMIZ2, ZMPSTE24, ZMYM1, ZMYM2, ZMYM3, ZMYM4, ZMYM5, ZMYM6, ZMYND11, ZMYND15, ZNF112, ZNF12, ZNF14, ZNF142, ZNF146,
ZNF148, ZNF169, ZNF174, ZNF175, ZNF18, ZNF180, ZNF182, ZNF184, ZNF2, ZNF202, ZNF205, ZNF208, ZNF213, ZNF219, ZNF22, ZNF226, ZNF23, ZNF235, ZNF236, ZNF239, ZNF24, ZNF248, ZNF25, ZNF250, ZNF251,
ZNF260, ZNF263, ZNF267, ZNF274, ZNF275, ZNF276, ZNF277, ZNF280B, ZNF280C, ZNF280D, ZNF281, ZNF282, ZNF286A, ZNF292, ZNF3, ZNF316, ZNF318, ZNF319, ZNF322, ZNF324, ZNF326, ZNF329, ZNF335, ZNF341, ZNF35,
ZNF354A, ZNF354B, ZNF354C, ZNF367, ZNF382, ZNF383, ZNF384, ZNF385A, ZNF394, ZNF395, ZNF397, ZNF407, ZNF410, ZNF416, ZNF420, ZNF426, ZNF43, ZNF433, ZNF436, ZNF438, ZNF442, ZNF443, ZNF444, ZNF445, ZNF449,
ZNF451, ZNF467, ZNF471, ZNF473, ZNF483, ZNF496, ZNF507, ZNF511, ZNF512, ZNF516, ZNF518A, ZNF518B, ZNF519, ZNF521, ZNF551, ZNF558, ZNF559-ZNF177, ZNF560, ZNF563, ZNF565, ZNF566, ZNF569, ZNF574, ZNF575, ZNF580,
ZNF583, ZNF585A, ZNF593, ZNF595, ZNF597, ZNF606, ZNF609, ZNF613, ZNF616, ZNF622, ZNF623, ZNF627, ZNF629, ZNF638, ZNF644, ZNF646, ZNF653, ZNF655, ZNF664, ZNF665, ZNF667, ZNF668, ZNF669, ZNF676, ZNF687,
ZNF688, ZNF7, ZNF703, ZNF704, ZNF706, ZNF717, ZNF726, ZNF729, ZNF746, ZNF750, ZNF76, ZNF761, ZNF764, ZNF768, ZNF770, ZNF773, ZNF777, ZNF780A, ZNF784, ZNF786, ZNF790, ZNF799, ZNF8, ZNF800, ZNF821,
ZNF827, ZNF846, ZNF865, ZNF879, ZNF91, ZNF93, ZNG1A, ZNHIT2, ZNHIT3, ZNHIT6, ZNRF3, ZNRF4, ZPBP, ZPBP2, ZPR1, ZRSR2, ZSCAN10, ZSCAN12, ZSCAN2, ZSCAN20, ZSCAN22, ZSCAN25, ZSCAN26, ZSCAN29, ZSWIM1,
ZSWIM3, ZSWIM4, ZSWIM5, ZSWIM6, ZSWIM7, ZSWIM9, ZUP1, ZW10, ZWINT, ZXDA, ZXDB, ZYG11A, ZYG11B, ZZZ3
